cardiac ventricle morphogenesis
Rattus norvegicus, Gene Ontology annotations

The process in which the cardiac ventricle is generated and organized. A cardiac ventricle receives blood from a cardiac atrium and pumps it out of the heart.

Identifier: GO:0003208
Parent terms: is a cardiac chamber morphogenesis; part of cardiac ventricle development
Child terms with annotated genes: cardiac ventricle formation (8); cardiac left ventricle morphogenesis (19); cardiac right ventricle morphogenesis (19); ventricular cardiac muscle tissue morphogenesis (53)
Aspect: biological process
Evidence codes: IEA electronic annotation; ISO sequence orthology

Genes annotated directly (5):
- Dll4 (delta like canonical Notch ligand 4): involved in, ISO
- Grhl2 (grainyhead-like transcription factor 2): acts upstream of or within, ISO
- Eng (endoglin): involved in, ISO
- Hif1a (hypoxia inducible factor 1 subunit alpha): acts upstream of or within, ISO
- Nkx2-5 (NK2 homeobox 5): acts upstream of or within, ISO

Genes annotated directly: involved in, IEA; ISO (4):
- Notch1 (notch receptor 1)
- Heyl (hes-related family bHLH transcription factor with YRPW motif-like)
- Hey2 (hes-related family bHLH transcription factor with YRPW motif 2)
- Hey1 (hes-related family bHLH transcription factor with YRPW motif 1)

Further genes annotated to more specific terms (68):
- Ptcd2 (pentatricopeptide repeat domain 2)
- Hand2 (heart and neural crest derivatives expressed 2)
- Ryr2 (ryanodine receptor 2)
- Sema3c (semaphorin 3C)
- Tnnt2 (troponin T2, cardiac type)
- Med1 (mediator complex subunit 1)
- Bmpr1a (bone morphogenetic protein receptor type 1A)
- Ppp1r13l (protein phosphatase 1, regulatory subunit 13 like)
- Npy2r (neuropeptide Y receptor Y2)
- Tbx5 (T-box transcription factor 5)
- Myh6 (myosin heavy chain 6)
- Sox4 (SRY-box transcription factor 4)
- Tnni3 (troponin I3, cardiac type)
- Foxc1 (forkhead box C1)
- Eva1a (eva-1 homolog A, regulator of programmed cell death)
- Gsk3a (glycogen synthase kinase 3 alpha)
- Naglu (N-acetyl-alpha-glucosaminidase)
- Ednra (endothelin receptor type A)
- Isl1 (ISL LIM homeobox 1)
- Foxf1 (forkhead box F1)
- Ahr (aryl hydrocarbon receptor)
- Rxra (retinoid X receptor alpha)
- Rbpj (recombination signal binding protein for immunoglobulin kappa J region)
- Tnnc1 (troponin C1, slow skeletal and cardiac type)
- Chd7 (chromodomain helicase DNA binding protein 7)
- Tgfbr3 (transforming growth factor beta receptor 3)
- Jag1 (jagged canonical Notch ligand 1)
- Prox1 (prospero homeobox 1)
- Foxc2 (forkhead box C2)
- Tbx20 (T-box transcription factor 20)
- Ube4b (ubiquitination factor E4B)
- Myh7 (myosin heavy chain 7)
- Smad4 (SMAD family member 4)
- Nrg1 (neuregulin 1)
- Zfpm2 (zinc finger protein, multitype 2)
- Bcl2l13 (Bcl2-like 13)
- Mef2c (myocyte enhancer factor 2C)
- Tgfbr1 (transforming growth factor, beta receptor 1)
- Foxh1 (forkhead box H1)
- Gata4 (GATA binding protein 4)
- Dsp (desmoplakin)
- Smad7 (SMAD family member 7)
- Pkp2 (plakophilin 2)
- Tgfb2 (transforming growth factor, beta 2)
- Cpe (carboxypeptidase E)
- Tnni1 (troponin I1, slow skeletal type)
- Tgfbr2 (transforming growth factor, beta receptor 2)
- Sfrp2 (secreted frizzled-related protein 2)
- Col11a1 (collagen type XI alpha 1 chain)
- Tpm1 (tropomyosin 1)
- Myl3 (myosin light chain 3)
- Heg1 (heart development protein with EGF-like domains 1)
- Bmp10 (bone morphogenetic protein 10)
- Gata3 (GATA binding protein 3)
- Pou4f1 (POU class 4 homeobox 1)
- Ccm2l (CCM2 like scaffold protein)
- Fgfr2 (fibroblast growth factor receptor 2)
- Hand1 (heart and neural crest derivatives expressed 1)
- Npy5r (neuropeptide Y receptor Y5)
- Lrp2 (LDL receptor related protein 2)
- Mesp1 (mesoderm posterior bHLH transcription factor 1)
- Smarcd3 (SWI/SNF related BAF chromatin remodeling complex subunit D3)
- Myl2 (myosin light chain 2)
- Ly6e (lymphocyte antigen 6 family member E)
- Mybpc3 (myosin binding protein C3)
- Fkbp1a (FKBP prolyl isomerase 1A)
- Tgfb1 (transforming growth factor, beta 1)
- Nog (noggin)
